Chronic granulomatous disease ORPHA:379
Homo sapiens, Enrichr library Orphanet Augmented 2021

Set type: genes associated with a disease
Resource: http://www.orphadata.org/

Genes (103):
- FCGR2B (Fc gamma receptor IIb)
- GMFG (glia maturation factor gamma)
- EVI2B (ecotropic viral integration site 2B)
- JAML (junction adhesion molecule like)
- NCF1C (neutrophil cytosolic factor 1C (pseudogene))
- FERMT3 (FERM domain containing kindlin 3)
- ARHGAP25 (Rho GTPase activating protein 25)
- FCER1G (Fc epsilon receptor Ig)
- CYTH4 (cytohesin 4)
- MS4A14 (membrane spanning 4-domains A14)
- PSTPIP1 (proline-serine-threonine phosphatase interacting protein 1)
- PIK3R5 (phosphoinositide-3-kinase regulatory subunit 5)
- SPI1 (Spi-1 proto-oncogene)
- NCF1 (neutrophil cytosolic factor 1)
- RNASE6 (ribonuclease A family member 6)
- LY86 (lymphocyte antigen 86)
- CYBC1 (cytochrome b-245 chaperone 1)
- NFAM1 (NFAT activating protein with ITAM motif 1)
- CD52 (CD52 molecule)
- TAGAP (T cell activation RhoGTPase activating protein)
- PLEK (pleckstrin)
- CD244 (CD244 molecule)
- CCR1 (C-C motif chemokine receptor 1)
- ALOX5 (arachidonate 5-lipoxygenase)
- PARVG (parvin gamma)
- MNDA (myeloid cell nuclear differentiation antigen)
- FGR (FGR proto-oncogene, Src family tyrosine kinase)
- LCP2 (lymphocyte cytosolic protein 2)
- CLEC12A (C-type lectin domain family 12 member A)
- CD53 (CD53 molecule)
- CTSS (cathepsin S)
- CD86 (CD86 molecule)
- PTAFR (platelet activating factor receptor)
- HK3 (hexokinase 3)
- CYBB (cytochrome b-245 beta chain)
- NCKAP1L (NCK associated protein 1 like)
- TIPE2 (TNF alpha induced protein 8 like 2)
- HCLS1 (hematopoietic cell-specific Lyn substrate 1)
- CD300LB (CD300 molecule like family member b)
- CYBA (cytochrome b-245 alpha chain)
- LST1 (leukocyte specific transcript 1)
- LILRB2 (leukocyte immunoglobulin like receptor B2)
- ARHGAP9 (Rho GTPase activating protein 9)
- LYZ (lysozyme)
- VAV1 (vav guanine nucleotide exchange factor 1)
- ARHGAP30 (Rho GTPase activating protein 30)
- C1orf162 (chromosome 1 open reading frame 162)
- LSP1 (lymphocyte specific protein 1)
- CSF3R (colony stimulating factor 3 receptor)
- BIN2 (bridging integrator 2)
- ITGAL (integrin subunit alpha L)
- AOAH (acyloxyacyl hydrolase)
- SIGLEC5 (sialic acid binding Ig like lectin 5)
- NCF2 (neutrophil cytosolic factor 2)
- MYO1G (myosin IG)
- BTK (Bruton tyrosine kinase)
- ALOX5AP (arachidonate 5-lipoxygenase activating protein)
- LAT2 (linker for activation of T cells family member 2)
- CD300LF (CD300 molecule like family member f)
- APOBR (apolipoprotein B receptor)
- CYTIP (cytohesin 1 interacting protein)
- NCF1B (neutrophil cytosolic factor 1B (pseudogene))
- SNX20 (sorting nexin 20)
- CSF2RB (colony stimulating factor 2 receptor subunit beta)
- WDFY4 (WDFY family member 4)
- GPR65 (G protein-coupled receptor 65)
- DPEP2 (dipeptidase 2)
- ITGAX (integrin subunit alpha X)
- LGALS9 (galectin 9)
- MYO1F (myosin IF)
- GAPT (GRB2 binding adaptor protein, transmembrane)
- WAS (WASP actin nucleation promoting factor)
- VNN2 (vanin 2)
- IL2RG (interleukin 2 receptor subunit gamma)
- SIGLEC14 (sialic acid binding Ig like lectin 14)
- SIGLEC9 (sialic acid binding Ig like lectin 9)
- SIGLEC7 (sialic acid binding Ig like lectin 7)
- CD300A (CD300a molecule)
- FGD2 (FYVE, RhoGEF and PH domain containing 2)
- LILRA1 (leukocyte immunoglobulin like receptor A1)
- LILRB1 (leukocyte immunoglobulin like receptor B1)
- THEMIS2 (thymocyte selection associated family member 2)
- PTPRC (protein tyrosine phosphatase receptor type C)
- LAPTM5 (lysosomal protein transmembrane 5)
- TASL (TLR adaptor interacting with endolysosomal SLC15A4)
- CD48 (CD48 molecule)
- ITGAM (integrin subunit alpha M)
- MPEG1 (macrophage expressed 1)
- LRRC25 (leucine rich repeat containing 25)
- DOCK8 (dedicator of cytokinesis 8)
- GPR132 (G protein-coupled receptor 132)
- AIF1 (allograft inflammatory factor 1)
- CD300C (CD300c molecule)
- ITGB2 (integrin subunit beta 2)
- DOK2 (docking protein 2)
- HCK (HCK proto-oncogene, Src family tyrosine kinase)
- TLR8 (toll like receptor 8)
- NCF4 (neutrophil cytosolic factor 4)
- PIK3R6 (phosphoinositide-3-kinase regulatory subunit 6)
- HCST (hematopoietic cell signal transducer)
- SASH3 (SAM and SH3 domain containing 3)
- TYROBP (transmembrane immune signaling adaptor TYROBP)
- IL10RA (interleukin 10 receptor subunit alpha)
